GO term: ribonucleoside-diphosphate reductase activity
Species: Mus musculus
Database: Gene Ontology annotations
Description: Catalysis of the formation of 2'-deoxyribonucleoside diphosphate from ribonucleoside diphosphate, using either thioredoxin disulfide or glutaredoxin disulfide as an acceptor.
Identifier: GO:0061731
Synonyms: ribonucleoside 5'-diphosphate reductase activity; ribonucleotide diphosphate reductase activity
Parent terms: is a oxidoreductase activity, acting on CH or CH2 groups, disulfide as acceptor
Child terms with annotated genes: ribonucleoside-diphosphate reductase activity, thioredoxin disulfide as acceptor (3); ribonucleoside-diphosphate reductase activity, glutaredoxin disulfide as acceptor (2)
Aspect: molecular function
Evidence codes: IEA electronic annotation; ISO sequence orthology

Genes annotated directly (2):
- Rrm2 (ribonucleotide reductase M2): enables, ISO
- Rrm1 (ribonucleotide reductase M1): enables, IEA; ISO

Further genes annotated to more specific terms (1):
- Rrm2b (ribonucleotide reductase M2 B (TP53 inducible))
